# homologous chromosome segregation

Organism: Saccharomyces cerevisiae S288C
Source: Gene Ontology annotations
Aspect: biological process
Evidence codes: IC inferred by curator; IEA electronic annotation; IGI genetic interaction; IMP mutant phenotype; IPI physical interaction

The cell cycle process in which replicated homologous chromosomes are organized and then physically separated and apportioned to two sets during the first division of the meiotic cell cycle. Each replicated chromosome, composed of two sister chromatids, aligns at the cell equator, paired with its homologous partner; this pairing off, referred to as synapsis, permits genetic recombination. One homolog (both sister chromatids) of each morphologic type goes into each of the resulting chromosome sets.

Genes annotated directly (7):
- CDC55 (protein phosphatase 2A regulatory subunit CDC55): involved in, IGI with SPO11, SPO12 (part of achiasmate meiosis I) PMID:27455870
- CSM1 (Csm1p): involved in, IMP PMID:12689592; IPI with LRS4 PMID:12689592
- IPL1 (aurora kinase): involved in, IMP PMID:17289568; IEA
- LRS4 (Lrs4p): involved in, IMP PMID:12689592
- MAM1 (Mam1p): involved in, IMP PMID:11163190
- TUB1 (alpha-tubulin TUB1): involved in, IMP PMID:16582437; IEA
- TUB3 (alpha-tubulin TUB3): involved in, IC PMID:3540600; IEA

Further genes annotated to more specific terms (34):
AMA1, CDC28, CDC7, CSM4, CST9, DMC1, DSN1, ECM11, GMC2, HED1, HFM1, HOP1, HOP2, HRR25, KRE28, MND1, MPS2, MPS3, MSH5, NDJ1, PDS5, RAD50, REC8, RED1, SCP160,
SET1, SMC3, SPO11, SPO16, SPO22, YCG1, YCS4, ZIP1, ZIP2

Identifier: GO:0045143
Synonyms: meiosis I, chromosome segregation
Parent terms: is a meiotic chromosome segregation; part of meiosis I
Child terms with annotated genes: homologous chromosome pairing at meiosis (28); meiotic metaphase I homologous chromosome alignment (7); chromosome localization to nuclear envelope involved in homologous chromosome segregation (5)
